# regulation of neuron projection arborization

Organism: Mus musculus
Source: Gene Ontology annotations
Aspect: biological process
Evidence codes: IEA electronic annotation; IMP mutant phenotype

Any process that modulates the frequency, rate or extent of the process in which the anatomical structures of a neuron projection are generated and organized into branches.

Genes annotated directly (6):
- Macf1 (microtubule-actin crosslinking factor 1): involved in, IMP PMID:26526844
- Mfsd2a (MFSD2 lysolipid transporter A, lysophospholipid): acts upstream of, IMP (happens during neonate stage; part of brain development) PMID:30074985
- Myo9a (myosin IXa): involved in, IMP PMID:27259756
- Mov10 (Mov10 RISC complex RNA helicase): involved in, IMP PMID:28662698
- Ntng2 (netrin G2): involved in, IMP PMID:31692205; IEA
- Ntng1 (netrin G1): involved in, IMP PMID:31692205; IEA

Further genes annotated to more specific terms (9):
- Dvl2 (dishevelled segment polarity protein 2)
- Fzd4 (frizzled class receptor 4)
- Spry3 (sprouty RTK signaling antagonist 3)
- Grip1 (glutamate receptor interacting protein 1)
- Dvl1 (dishevelled segment polarity protein 1)
- Map3k13 (mitogen-activated protein kinase kinase kinase 13)
- Wnt5a (WNT family member 5A)
- Dvl3 (dishevelled segment polarity protein 3)
- Dlg4 (discs large MAGUK scaffold protein 4)

Identifier: GO:0150011
Synonyms: regulation of neurite arborization; regulation of neurite branching; regulation of neuron projection branching
Parent terms: is a regulation of cell morphogenesis; is a regulation of cell projection organization
Regulates: regulates neuron projection arborization
Child terms with annotated genes: positive regulation of neuron projection arborization (8); negative regulation of neuron projection arborization (1)
